# Nasu-Hakola disease

Organism: Homo sapiens
Source: DISEASES (Jensen lab), knowledge channel; confidence from 1 to 5

A syndrome that is characterized by progressive presenile dementia and recurrent bone fractures due to polycystic osseous lesions of the lower and upper extremities that has material basis in homozygous mutation in the TYRO protein tyrosine kinase binding protein (TYROBP) gene on chromosome 19q13 or homozygous mutation in the triggering receptor expressed on myeloid cells 2 (TREM2) gene on chromosome 6p21.

Genes annotated directly (2):
- TREM2 (triggering receptor expressed on myeloid cells 2): confidence 5, MedlinePlus
- TYROBP (transmembrane immune signaling adaptor TYROBP): confidence 5, MedlinePlus

Identifier: DOID:0090112
Synonyms: brain-bone-fat disease; NHD; PLO-SL; PLOSL; PLOSL1; polycystic lipomembranous osteodysplasia with sclerosing leukoencephalopathy
Parent terms: is a syndrome; is a subacute sclerosing panencephalitis; is a Polycystic Lipomembranous Osteodysplasia with Sclerosing Leukoencephaly
